heart conduction disease
Homo sapiens, Harmonizome dataset GWASdb SNP-Disease Associations

A cardiovascular system disease that involves the heart's electrical conduction system. (Human Disease Ontology, DOID_10273)

Link: http://jjwanglab.org/gwasdb/gwasdb2/gwasdb2/go_trait/DOID:10273
Set type: disease
Association: gene-disease associations by manual GWAS curation
Measurement: genetic association by data aggregation from genome-wide association and other genetic association studies

Genes (409):
SCN10A, NOS1AP, MYH6, SCN5A, AGXT2, DDAH1, KIAA1755, CAV1, DNAJC21, CD46, CCDC141, CNOT1, SYT10, FADS1, CEP85L, ARHGAP24, TBX5, NFIA, BRIX1, KCNQ1, RNF207, RAD1, ATP1B1, TTC23L, CHRM2,
NKX2-5, KCNE1, LIG3, MEIS1, ITGA9, KCNH2, SIPA1L1, SLC25A45, SYDE2, SLC35F1, VTI1A, GOSR2, BCL10, SETBP1, SLC12A9, FNDC3B, RFX4, HEATR5B, CPNE8, TKT, CRIM1, KLF12, LRIG1, PRKCA, CASQ2,
UFSP1, WNT11, ADGRD1, C1orf52, TFPI, LOC646626, RBFOX1, FAM149B1, PDE11A, PCSK5, C18ORF21, TCL6, DPT, C1GALT1, TMEM44, ARHGAP10, COL24A1, PTPRG, CPNE5, RPRD1A, PEBP4, CISD2, SNX29, ERBB4, PDE3A,
FLJ46010, FRMD4A, SLC4A4, HAVCR2, TMEM135, PADI3, SPEF2, AKT3, MICAL2, IL5RA, ELMO1, TTN, TRPM7, RNF103-CHMP3, RASGRF1, SAMD3, CLDN15, ACTN4, SUSD1, SLC10A7, CNTN5, SYCP2L, OSBPL6, ARHGAP25, STK32B,
NKAIN2, ZCCHC24, ADAM17, GIGYF1, DDX10, OFCC1, KCNMA1, LNPK, RBPMS, CCND2, XYLB, PDZRN3, MYO3A, CNTNAP2, EXOG, CLCNKA, ACVR2B, YWHAQ, VWC2L, ENTREP2, THEMIS, THSD4, SLCO3A1, NUCKS1, CLDN14,
SFRP2, ADH6, BCL6, FOXP1, CACNA2D1, CAMK1D, PTPN13, TCF7L2, KCNN3, RAI14, OSBP2, TMEM26, DCP1A, GPC6, ZNF536, LRP1B, LDB2, SERPINI1, MCOLN2, DCLK1, SMAD3, PRKCE, MAGI1, CDH13, PYGB,
GNAL, ADAMTSL1, KCND3, EPC1, FGF14, ROS1, IAH1, MFSD2A, CREBBP, MBP, TMEM132D, DAB2IP, HMCN1, ASAP2, FABP7, NME7, NUAK1, UNC13C, FRMD6, CA10, EFNA5, ARRB1, PRKG1, MAPK1, NCOA2,
TLR2, ZNF385D, ST8SIA2, DOCK4, ITPR2, PRORP, CXCL9, CDKN3, CHD6, CMYA5, KIAA1549L, PIEZO2, MAPK6, CTNNA2, GREB1, ELAVL2, TP73, FBXL17, WDR86, LGALS4, CNPY3, RNF175, LDAH, ARHGEF3, NCEH1,
MAGI2, TK1, PTK2, MYH11, MAP2, ANKRD33B, RYR2, CDH4, MBD5, AHCYL2, GRM8, ZFPM2, DAB1, CACNA1C, PARP12, ADCY8, AJAP1, FAM169A, VWA3B, PCMTD1, GALNT17, EBF1, SLC38A8, CSMD1, RALYL,
TENM4, ZNF518A, PACSIN1, HS3ST4, P2RX7, MCPH1, LAMA1, KLHL21, MTPN, GABRR1, SEC31B, KLHL1, TCF21, ALK, TGFB2, BMP3, CGREF1, TMEM87B, LINGO2, LRRC4C, ITGA1, NCOA1, CAPZA1, KCNK1, MAP3K5,
DLGAP1, CACNB2, CYP4F2, PPP2R2B, SERPINB11, HSD17B12, PTBP2, CYFIP2, RAB40C, EML6, ANGPT1, ACTA2, SGCZ, SOX5, ALG9, TUSC3, TCF7L1, SYT17, PIGQ, SSUH2, HCN4, LAMB1, PPM1H, DENND4A, FAS,
TFDP2, TMEM232, RNLS, PXDNL, ANTXR1, ZNF516, TNFRSF10D, AGPAT5, CLMN, CPQ, NCALD, TRIM67, OPCML, DLG2, GRM5, VAV3, ACYP2, TRPM5, FAXC, PIP5K1B, SULT2A1, UVRAG, CORIN, IDE, ATP1A2,
ZFHX3, C11orf21, USP31, SDHA, SPEG, ADORA3, TCEA3, LPP, SPEN-AS1, CRYAB, CENPO, TAFA2, NACA, PRPF3, NCKIPSD, SLC6A5, IP6K2, MMS19, SLC9A9, ASTN1, MSI1, NFATC2, AKAP6, LYRM4, PPP4C,
NAE1, SLC25A20, SYNE2, AOPEP, WNT8A, CES1, MTHFR, GCH1, LRRC63, PITX2, HPX, NRG1, IL12B, HOMEZ, SLC2A4, ELANE, PRKCH, APOA2, DRD2, CHKB, TUBA8, SDHB, BTK, NPPA, FGG,
GJA5, TRAF1, ABL2, DLGAP5, VPS13B, IL1RAP, LGR5, CDKN1A, NLRP12, TBC1D1, BCL2, SORCS1, COPS5, TGFBR3, KCTD10, PCSK6, STARD3NL, ACER3, ADGRV1, RNF157, SERPINA2, CLCN6, MYOCD, BRINP3, IL6R,
PMVK, SLC2A10, LIPA, ADRB3, UPB1, BAZ1B, CDKN2B-AS1, GHSR, KCNH8, PLXNA4, GAS7, CPA6, HIF1A, ACSM1, CSF3R, IGSF21, APOB, LPAR1, TERF1, GABRA4, RUNX1, CABIN1, MSH3, TRIM55, IKBKB,
DEPTOR, COL4A1, NUCB2, PDE8A, FOXO1, ABCB1, CPS1, TNFRSF9, GNAI1
